# FOXD4 (forkhead box D4)

Organism: Homo sapiens
Source: ChEA3 tissue library, hematopoietic
Content: genes co-expressed with the factor in samples of this tissue

Co-expressed genes (300):
CT45A3, TMEM132E, HOXA11, MAP1LC3A, RP11-261B23.1, CT45A5, LPL, CT45A7, NCR2, CLEC11A, PGLYRP3, APOC4-APOC2, ARTN, HOXA13, IRX5, TRBV6-5, CCL1, TTC29, IRX3, RP11-757F18.3, CT45A10, CORO1B, RP1-20I3.3, HOMER3, TWIST1,
TRBV17, TMEM102, FOXD4L1, ADAMTS14, MMP15, KCNE5, PRDM8, HOXA1, STAC3, CT45A1, ZNF219, LTC4S, TEAD2, PRKCSH, GOLGA8S, ADGRA2, PRELID3BP6, FES, HOXA10, CTSG, INPPL1, GTF3C5, TUBB1P2, AC055876.1, PLPPR3,
ZNF768, HOXA5, TRPM4, EPHB6, NTRK3, GOLGA8J, PRSS36, LRFN4, SSBP4, TP53INP2, GOLGA8N, CTD-3214H19.16, TMPRSS9, RP11-578F21.13, LRRC24, VAT1, DNM2, RAVER1, CARD9, RGL2, APBA2, AC234582.1, SEPTIN5, B4GALNT3, SLC52A2,
SLC75A1, RBMY2QP, CFD, SIPA1, FBXL19, GRN, PCSK4, CAPN1, NEO1, SLC4A2, TRGV6, AGT, PRSS57, IGFBP2, RALY, TRBV16, FBXL17, CPXM1, HMG20B, SLC38A10, PTGER1, SNAPC2, CHD3, GJD3, CPSF1,
PPP6R1, OR8H1, TRAF7, BHLHE22, MYLK4, XAGE1A, CACNA2D4, XAGE1B, EMC10, DLG4, DCHS1, SPATA2L, OR8I1P, RP11-578F21.10, SDF4, NELFB, COL23A1, CALB2, GOLGA8M, AK2, RP11-1180F24.1, HOXA4, RP11-157F24.1, RP11-578F21.9, HDAC10,
FURIN, EVA1B, GAA, TUBB1P1, RP11-325P15.1, U2AF2, CCDC88B, RP5-1052I5.2, RP11-350J20.9, FEV, HERC2P2, ZBTB12, DCAF15, MAN2B1, BAG6, LGALS1, GNB2, LRCH4, NTRK1, DIRAS1, TIE1, RP11-357E16.1, GSK3A, STING1, PKN1,
RP11-88E18.1, TRBV8-2, NUCB1, MAP3K11, PFKL, QSOX1, GOLGA8IP, PKD1P1, CUL7, LHB, CFP, APOBR, SLC38A12, USP5, CRISP3, KHSRP, TRBV5-3, OSBPL5, ABHD16B, GOLGA2P3Y, IL33R, TELO2, PPAN-P2RY11, ATN1, DGKZ,
PRR12, ARHGEF1, GPS1, HOXA6, LMNA, AKT1, ATP6AP1, ZNF787, CDC37, FBXW5, HSPG2, PARP10, HPGD, CCDC3, NUTM2A, PLXNB1, RP11-201K10.3, RUSF1, PPP1R9B, ZNF865, ESYT1, FIGNL2, P4HB, GOLGA8R, ARHGAP45,
SSH3, ARHGEF2, HNRNPUL1, PFN1, NAPRT, HDAC5, GTPBP6, AC005943.2, RNH1, CENPB, RBM42, APH1A, ALX3, MAZ, LRRC17, FAM43B, FLNA, RTEL1, HOXA9, HSF1, PPP1R12C, BSG, TBKBP1, ZNF628, DVL1,
LRP11, UBE2M, RPS2, AP1S1, CD4, TBC1D9B, ADGRG5, PGAP6, ZNF653, TRIM28, DOCK8, CALM3, MBD6, FTH1P19, GSDMD, MBOAT7, OR2H2, CHD5, ERF, DPP7, CARM1, ARHGAP4, CLTCL1, LDHD, NACC1,
GABRQ, GSN, SCRIB, PAQR4, CHST13, KRT23, MRC2, ZNF358, ELF4, NCOR2, ANO8, ISYNA1, NFKBIL1, CHRFAM7A, CYBA, PRRC2A, ACTN4, AGPAT2, PTGS1, POLRMTP1, OR56A1, GANAB, GOLGA8Q, DBN1, CLSTN2,
AKR7A2, ATXN7L3, RAB5C, TAGLN2, HOXA2, ZNF467, ANGPTL6, ARAP3, RET, BMI1, CAPN15, SLC49A3, TYK2, LAMB2, SCAF1, PTBP1, SHKBP1, ARFGAP1, RAB40C, CERS2, SPAG6, SIRPB3P, AC002310.11, KLF16, C2
